intestinal disease
Rattus norvegicus, Alliance of Genome Resources disease annotations

A gastrointestinal system disease that is located in the intestine.

Identifier: DOID:5295
Synonyms: intestinal diseases
Parent terms: is a gastrointestinal system disease
Child terms with annotated genes: inflammatory bowel disease (247); intestinal schistosomiasis (7); sitosterolemia (2); enterokinase deficiency (1); intestinal atresia (14); short bowel syndrome (4); protein-losing enteropathy (1); rectal disease (648); mesenteric vascular occlusion (2); cecal disease (2); Peutz-Jeghers syndrome (1); duodenum disease (77); colonic disease (728); Cronkhite-Canada syndrome (29); diverticulitis (3); intestinal obstruction (145); Whipple disease (1); Ileal Diseases (4); Intestinal Neoplasms (566); Enterocolitis (28); Parasitic Intestinal Diseases (1); Malabsorption Syndromes (68); Enteritis (6); bowel dysfunction (7)
Further genes annotated only to more specific terms: 1078
Evidence codes: IDA direct assay; IEA electronic annotation; IEP expression pattern; IMP mutant phenotype

Associated genes (29):
- Muc2 (mucin 2, oligomeric mucus/gel-forming): implicated, IDA PMID:22293291
- Arg1 (arginase 1): marker, IEP PMID:12654563
- Nlrc4 (NLR family, CARD domain containing 4): implicated via orthology, IEA based on NLRC4 (Hsa)
- Ptger3 (prostaglandin E receptor 3): implicated, IDA PMID:11991626
- Il17f (interleukin 17F): marker, IEP PMID:31496325
- Gch1 (GTP cyclohydrolase 1): marker, IEP PMID:33967762
- Bax (BCL2 associated X, apoptosis regulator): marker, IEP PMID:24228095
- Casp9 (caspase 9): marker, IEP PMID:25014874
- Casp3 (caspase 3): marker, IEP PMID:24228095
- Apc (APC regulator of WNT signaling pathway): implicated, IMP (Apc<Pirc>) PMID:17360473; IMP PMID:17360473
- Med24 (mediator complex subunit 24): implicated via orthology, IEA based on med24 (Dre)
- Ptger4 (prostaglandin E receptor 4): implicated, IDA PMID:11991626
- Il1b (interleukin 1 beta): marker, IEP PMID:23228325; IEP PMID:8144001
- Cxcl1 (C-X-C motif chemokine ligand 1): marker, IEP PMID:19148791
- Klkb1 (kallikrein B1): marker, IEP PMID:9783057 | implicated, IMP PMID:9783057
- Ntrk2 (neurotrophic receptor tyrosine kinase 2): implicated, IDA PMID:32120967
- Il5 (interleukin 5): marker via orthology, IEA based on IL5 (Hsa)
- Mpo (myeloperoxidase): marker, IEP PMID:20950601
- Bdnf (brain-derived neurotrophic factor): implicated, IDA PMID:32120967
- Ctla4 (cytotoxic T-lymphocyte-associated protein 4): implicated via orthology, IEA based on CTLA4 (Hsa)
- Bmpr1a (bone morphogenetic protein receptor type 1A): implicated via orthology, IEA based on BMPR1A (Hsa)
- Sod2 (superoxide dismutase 2): implicated, IDA PMID:26301045
- Bcl2 (BCL2, apoptosis regulator): implicated, IDA PMID:24228095
- Il1a (interleukin 1 alpha): marker, IEP PMID:8144001
- Icam1 (intercellular adhesion molecule 1): marker, IEP PMID:20885979
- Itgb2 (integrin subunit beta 2): implicated via orthology, IEA based on ITGB2 (Hsa)
- Nod2 (nucleotide-binding oligomerization domain containing 2): implicated via orthology, IEA based on NOD2 (Hsa)
- Nos3 (nitric oxide synthase 3): implicated, IDA PMID:29064425
- Slc10a2 (solute carrier family 10 member 2): implicated via orthology, IEA based on SLC10A2 (Hsa)
